# Lipodystrophy

Organism: Homo sapiens
Source: DisGeNET, curated associations
Class: Disease or Syndrome

Associated genes (5):
- AGPAT2 (1-acylglycerol-3-phosphate O-acyltransferase 2): score 0.70; GENOMICS_ENGLAND; 2 papers
- BSCL2 (BSCL2 lipid droplet biogenesis associated, seipin): score 0.70; CTD; 1 papers
- ZMPSTE24 (zinc metallopeptidase STE24): score 0.46; CTD; 1 papers
- POLD1 (DNA polymerase delta 1, catalytic subunit): score 0.44; CTD; 1 papers
- PARP2 (poly(ADP-ribose) polymerase 2): score 0.30; CTD; 1 papers

UMLS: C0023787
